Organism: Homo sapiens
Source: Harmonizome dataset DisGeNET Gene-Disease Associations
Set type: disease
Association: gene-disease associations curated from genetic association studies
Measurement: genetic association by data aggregation from genome-wide association and other genetic association studies

Genes (621):
ABCB1, ABCB11, ABCC4, ABCG2, ABL2, ABR, ACKR3, ACP1, ACSL3, ADAM9, ADRA1A, ADRA2B, ADRB2, AGER, AGR2, AGT, AHNAK, AHR, AKR1C3, AKT1, ALB, ALDH1A1, ALKBH3, ANLN, ANXA1,
ANXA13, ANXA6, ANXA7, APC, APH1A, AR, ARHGEF2, ASH1L, ASXL1, ATAD2, ATF6, ATM, ATP1B1, ATP7A, AURKA, AVPR1A, BAX, BBS2, BCL2, BCR, BECN1, BGLAP, BID, BIRC6, BLMH,
BMI1, BMP6, BMX, BRCA1, BRCA2, BRD2, BRD4, BRINP1, BRS3, BSG, BTG2, C1GALT1, C1orf52, CAMK2N1, CAMKK2, CAPN2, CAPN3, CASP3, CASP8, CAT, CAV1, CBLL2, CBX2, CCAR2, CCL2,
CCN3, CCNA2, CCNB2, CCND1, CCNE2, CCNG1, CCR2, CCR4, CD163, CD274, CD44, CD46, CDC20, CDH11, CDH2, CDK1, CDK19, CDK4, CDK5, CDK5R1, CDK7, CDK9, CDKN1A, CDKN2A, CEBPB,
CENPE, CEP55, CFLAR, CHD1, CHGA, CHRM3, CHST3, CHUK, CIP2A, CLDN10, CLU, COBLL1, COL11A2, COL6A1, CPNE1, CPT1A, CREB1, CREBBP, CRISP3, CRP, CRTC1, CSF1, CSF1R, CSF2, CSF3,
CSK, CTAG1A, CTAG1B, CTLA4, CTNNB1, CTSK, CXCL1, CXCL8, CXCR4, CXCR6, CYP17A1, CYP19A1, CYP1B1, CYP2B6, CYP3A4, DAB2IP, DDAH2, DDX5, DEK, DHRS11, DHX15, DLGAP5, DNAAF3, DNAH5, DNAI1,
DNAJB1, DNER, DNM2, DNMT1, DPP4, DPT, DPYD, DUSP26, E2F1, EDN1, EDNRA, EGFR, EGLN3, EGR1, EIF2AK3, EIF4E, EIF4EBP1, EIF4G1, ELANE, ELK1, ELOVL7, ENO2, ENPEP, EP300, EPCAM,
EPHB2, EPHB6, EPO, EPOR, ERAL1, ERBB2, ERBB3, ERBB4, ERCC1, ERCC2, ERG, ESR1, ESR2, ESRRA, ESRRB, ETFA, ETS2, ETV6, EZH2, F2RL3, FABP5, FAM110B, FGF8, FGFR1, FGFR2,
FHL2, FKBP4, FKBP5, FLNA, FOLH1, FOSL1, FOXA1, FOXM1, FOXO1, FOXO3, FUT8, GAD2, GAK, GATA2, GATAD2B, GDF15, GGNBP2, GHSR, GLI2, GNRH1, GNRHR, GPER1, GPR158, GPR17, GPR42,
GPX2, GRB10, GREB1, GRN, GRP, GRPR, GSK3B, GSR, GSTM3, GSTP1, H4C1, H4C11, H4C12, H4C13, H4C14, H4C15, H4C16, H4C2, H4C3, H4C4, H4C5, H4C6, H4C8, H4C9, HADHA,
HADHB, HDAC1, HDAC3, HDAC6, HECTD2, HEMK2, HEPACAM, HES6, HGF, HIF1A, HK2, HLA-A, HLA-DMA, HMGB1, HMOX1, HNF1A, HNRNPA1, HNRNPC, HNRNPDL, HNRNPK, HOXA10, HOXB13, HP, HPGDS, HSD11B2,
HSD17B13, HSD17B2, HSD17B3, HSD17B4, HSD17B7, HSD3B1, HSP90AA1, HSPA1A, HSPA1B, HSPA4, HSPA5, HSPA8, HSPB1, HSPB2, HSPB3, HTR2B, HTR4, ID4, IFNG, IGF1R, IGFBP2, IGFBP3, IGFBP6, IGFBP7, IL2,
IL23A, IL4, IL6, IL6R, ING3, INSR, INTS6, IRS1, IRS2, ITGAL, JAK1, JAK2, KDM1A, KDM3B, KDM4B, KDM6A, KDM6B, KDR, KHDRBS1, KIDINS220, KIF4A, KLF14, KLF5, KLK2, KLK3,
KLK5, KLRC4-KLRK1, KLRK1, KMT2A, KPNA2, KRT18, LAMP1, LASP1, LAT2, LATS1, LCN2, LDHA, LGALS1, LGALS4, LHCGR, LIF, LILRB1, LIMK2, LIN28B, LMNA, LMTK2, LOXL2, LPAR2, LPCAT1, LRRC4,
MAGEA11, MAGEC2, MAOA, MAP2K4, MAP2K7, MAP3K8, MAPK1, MAPK3, MAPK8, MAVS, MBD2, MBTPS1, MBTPS2, MCL1, MED1, MED15, MEF2A, MEIS2, MET, MID1, MMP12, MMP7, MMP9, MSMB, MST1,
MST1R, MT-CO2, MTOR, MUC1, MUL1, MYBL2, MYC, MYCN, MYSM1, NCAPG, NCOA2, NCOA3, NCOR2, NDRG2, NGF, NONO, NOTCH1, NPEPPS, NPRL2, NPY, NR1I2, NR2C2, NR2E1, NR3C1, NR4A2,
NR5A1, NR5A2, NR6A1, NRF1, NSD1, NTS, NUF2, NUP62, OPN1LW, OPRPN, P2RX5, PA2G4, PABPC1, PAG1, PAGE4, PARP1, PARP2, PAWR, PCBD1, PCBP4, PCDH7, PDCD4, PDE5A, PDIK1L, PDLIM2,
PHF8, PHLPP1, PIK3CA, PIK3CB, PIK3CD, PIK3CG, PIM1, PIR, PKM, PLA2G10, PLA2G2A, PLAG1, PLCL1, PLD1, PLK1, PLRG1, PLXNB1, PNP, POLD3, POLR2A, POU2F1, POU5F1, PPARG, PPARGC1A, PPP3CC,
PRC1, PRDX2, PRKAA1, PRKAA2, PRKAB1, PRKAR2B, PRKCD, PRKN, PROM1, PROS1, PRRX2, PRX, PSAP, PSAT1, PSCA, PSIP1, PTEN, PTGES3, PTGS2, PTK2, PTK2B, PTOV1, PTP4A1, PTPA, PTTG1,
PXN, PYCARD, PYCR1, RAB1A, RASGRF1, RB1, RBM39, RBX1, REN, REST, RGS2, RHO, RIOX1, RMC1, RNF41, RNF7, ROS1, RPS6KA1, RPS6KA2, RPS6KA3, RRAS, RUNX2, SCIN, SDC1, SEMA3C,
SESN2, SESN3, SET, SFPQ, SGCA, SGK1, SIAH2, SIRT1, SKP2, SLC16A3, SLC16A4, SLC22A1, SLC28A3, SLC2A4, SLC2A4RG, SLC35A2, SLC47A1, SLC5A6, SLCO1B3, SLCO2B1, SLPI, SMARCE1, SMC1A, SMC3, SOAT1,
SOCS3, SOS1, SOX2, SOX9, SP1, SP6, SPHK2, SPINK1, SPOCK1, SPOP, SPRTN, SRA1, SRC, SRD5A1, SRD5A2, SRD5A3, SREBF1, SRF, SRRM4, SST, SSTR4, ST3GAL1, ST3GAL2, ST6GAL1, STAT3,
STAT5A, STAT5B, STC2, STEAP1, STEAP2, STK11, STS, STYK1, SYP, TACC2, TARP, TBC1D9, TCF7, TFF3, TFPI, TGFB1, TGFB1I1, TIMM8A, TIMP1, TMED10, TMPO, TMPRSS2, TNF, TNFRSF11A, TNFRSF25,
TNFSF11, TNFSF9, TNK2, TP53, TPT1, TRAM1, TRAT1, TRIM24, TRPM8, TST, TWIST1, TXN, TXNDC5, UBE2C, UBIAD1, UBR5, UGT2B15, UGT2B17, ULBP1, ULBP2, ULBP3, ULK1, USP12, USP7, VAV3,
VEGFA, VIM, WASF1, WDR5, WEE1, WNT3A, WNT5A, WNT7B, WT1, XAF1, XIAP, XPO1, XRCC1, YAP1, YBX1, YIPF6, YWHAZ, ZBED1, ZBTB46, ZBTB7A, ZFX

Set: Hormone Refractory Prostate Cancer
Link: https://www.disgenet.org/browser/0/1/0/C1328504
